Organism: Mus musculus
Source: Alliance of Genome Resources disease annotations
Evidence codes: IEA electronic annotation

Associated genes (15):
- Ada (adenosine deaminase): implicated via orthology, IEA based on ADA (Hsa)
- Cd3d (CD3 antigen, delta polypeptide): implicated via orthology, IEA based on CD3D (Hsa)
- Dclre1c (DNA cross-link repair 1C): implicated via orthology, IEA based on DCLRE1C (Hsa)
- Il2 (interleukin 2): marker via orthology, IEA based on IL2 (Hsa)
- Il2rg (interleukin 2 receptor, gamma chain): implicated via orthology, IEA based on IL2RG (Hsa), il2rga (Dre)
- Il7r (interleukin 7 receptor): implicated via orthology, IEA based on IL7R (Hsa)
- Jak3 (Janus kinase 3): implicated via orthology, IEA based on JAK3 (Hsa), jak3 (Dre)
- Prkdc (protein kinase, DNA activated, catalytic polypeptide): implicated via orthology, IEA based on Prkdc (Rno), prkdc (Dre)
- Ptprc (protein tyrosine phosphatase receptor type C): implicated via orthology, IEA based on PTPRC (Hsa)
- Rag1 (recombination activating 1): implicated via orthology, IEA based on RAG1 (Hsa), Rag1 (Rno)
- Rag2 (recombination activating gene 2): implicated via orthology, IEA based on RAG2 (Hsa), Rag2 (Rno)
- Rfx5 (regulatory factor X, 5 (influences HLA class II expression)): implicated via orthology, IEA based on RFX5 (Hsa)
- Rfxank (regulatory factor X-associated ankyrin-containing protein): implicated via orthology, IEA based on RFXANK (Hsa)
- Tapbp (TAP binding protein): implicated via orthology, IEA based on TAPBP (Hsa)
- Zap70 (zeta-chain (TCR) associated protein kinase): implicated via orthology, IEA based on ZAP70 (Hsa)

Further genes annotated to more specific terms (17):
- Nhej1 (non-homologous end joining factor 1)
- Rfxap (regulatory factor X-associated protein)
- Tap2 (transporter 2, ATP-binding cassette, sub-family B (MDR/TAP))
- Psmb7 (proteasome (prosome, macropain) subunit, beta type 7)
- Card11 (caspase recruitment domain family, member 11)
- Ikbkb (inhibitor of kappaB kinase beta)
- Stim1 (stromal interaction molecule 1)
- Psmb10 (proteasome (prosome, macropain) subunit, beta type 10)
- Tap1 (transporter 1, ATP-binding cassette, sub-family B (MDR/TAP))
- Orai1 (ORAI calcium release-activated calcium modulator 1)
- Ciita (class II transactivator)
- Ctps1 (cytidine 5'-triphosphate synthase 1)
- Foxn1 (forkhead box N1)
- Ak2 (adenylate kinase 2)
- Bcl11b (B cell leukemia/lymphoma 11B)
- Lck (lck proto-oncogene, Src family tyrosine kinase)
- Coro1a (coronin, actin binding protein 1A)

Disease: severe combined immunodeficiency
A combined T cell and B cell immunodeficiency that is caused by a defect in infection-fighting immune cells resulting in individuals with non-functional immune systems.
Identifier: DOID:627
Synonyms: Bare Lymphocyte Syndrome; bare lymphocyte syndromes; combined T and B cell inborn immunodeficiency; familial reticuloendothelioses; Familial Reticuloendotheliosis; SCID
Parent terms: is a combined immunodeficiency; is a Infant, Newborn, Diseases; is a DNA Repair-Deficiency Disorders
Child terms with annotated genes: MHC class I deficiency (3); Omenn syndrome (5); X-linked severe combined immunodeficiency (1); coronin-1A deficiency (1); reticular dysgenesis (1); T-cell immunodeficiency, congenital alopecia, and nail dystrophy (1); severe combined immunodeficiency 105 (1); immunodeficiency 121 (1); severe combined immunodeficiency 124 (1); severe combined immunodeficiency with sensitivity to ionizing radiation (1); severe combined immunodeficiency, autosomal recessive, T cell-negative, B cell-negative, NK cell-positive (3); severe combined immunodeficiency 104 (3); immunodeficiency 22 (1); immunodeficiency 24 (1); immunodeficiency 48 (1); immunodeficiency 11A (1); immunodeficiency 15B (1); immunodeficiency 26 (1); immunodeficiency 10 (1); immunodeficiency 19 (1); immunodeficiency 9 (1); immunodeficiency 49 (1); adenosine deaminase deficiency (1); MHC class II deficiency (4)
